# DR1 (down-regulator of transcription 1)

Organism: Homo sapiens
Source: ChEA3 tissue library, muscle
Content: genes co-expressed with the factor in samples of this tissue

Co-expressed genes (300):
ALG10B, FOXN2, ZBTB6, KBTBD6, CCP110, GABPA, GTF2A1, HAUS3, SMC6, SNRNP48, ANGEL2, AGPAT5, CPSF2, GEN1, QTMAN, FBXL3, MRE11, TRMT5, FBXO28, ERI2, QNG1, ZNF736, PGGT1B, DCK, G3BP1,
CEP97, ZFP91, CHML, DCTN4, LIN54, KRR1, NBN, ZBTB41, SPAST, XIAP, TTLL7, ZBTB33, RB1, CNOT6L, ZBTB24, OTUD6B, TRAPPC6B, MFN1, CEP44, CHUK, LMBRD2, KLF12, MIGA1, GPSM2, SLC30A9,
CDC27, AGGF1, MRPL3, ZGRF1, VMA21, MCM9, RPS6KB1, GTF2H3, BROX, MTREX, DEK, WDR3, USP37, ZNF639, GTPBP10, EXOC5, RUFY2, UHMK1, POLK, PGM2L1, FIGNL1, PUS7L, SEPSECS, MSI2, NAA15,
MTAP, SLC25A40, NUP155, PYROXD1, C2orf69, ZFAND4, KCNJ6, ZZZ3, SMU1, ORC2, IPMK, TRUB1, CHIT1, FANCM, DMC1, RBM27, HAUS6, FIRRM, DNAJB4, THUMPD1, IMPACT, CEP78, THAP12, LRRC58, IBTK,
LIN7C, CNOT7, AGPS, BRCA2, BNIP2, DIS3, MCM8, RTKN2, QTRT2, GRPEL2, AFG2A, CDC42SE2, BRCA1, WASHC4, GNE, G2E3, PUS10, NLN, SECISBP2L, PRORP, WAPL, STYX, BCLAF1, CCDC18, ZNF569,
RBAK, SP3, CENPL, FNTA, SLC35F5, BRD7, NUP58, PURB, CHM, BMI1, TMEM106B, TBCCD1, GPALPP1, ZNF556, UTP20, PDE12, SLC35A3, ZNF180, FKTN, MAN2A1, DCUN1D1, BAG4, AMD1, NUP43, CCDC186,
IPO11, EBF3, PAXIP1, ZNF568, INTS8, WDR5B, STXBP5, ZBTB11, COX11, TRAPPC8, PIK3C3, HCFC2, OLA1, URI1, UBA2, DCAF17, FAM120C, FAM76A, AHCTF1, NOL11, FMN1, SUV39H2, SLC35D1, MTFR1, TMEM161B,
CDK15, SYNCRIP, CEP57L1, CEP128, ZNF100, ESCO2, CMTR2, PPP4R3B, PEX13, EIF4E, POLA1, GAS2L3, ZNF678, UTP15, ANAPC1, ZNF699, ARHGAP12, SLCO4C1, EIF2S1, MTHFD2L, RSPRY1, UCHL5, ALG6, FERRY3, UEVLD,
NCBP1, MARCHF1, PIK3CA, SPTLC3, RP11-529A4.4, MMS22L, ZNF510, ELK4, PLEKHF2, XPO1, LPAR6, ZNF717, PAPOLG, CGGBP1, SLC4A10, TOGARAM1, TRDMT1, CEP112, EXOSC2, NUCKS1, CCDC15, SMC5, RBL1, YTHDC2, MSH3,
TSNAX, AP1G1, MIS18BP1, SKIC3, LRRC34, GIPC2, MTERF1, ELAVL2, INTS6, ABHD10, VCPIP1, RRM1, INTS2, CASP8, CACUL1, SNX13, ZNF24, ABRAXAS1, NOC3L, AEBP2, MTX3, ZFP1, RLIM, TEX10, CEP135,
THAP5, NAPG, TMEM182, PCNX4, SRBD1, ZFP28, CCNE2, EEF1AKMT2, FCHO2, SNTB1, ASAH2, CDV3, RP11-278J20.2, ZNF280D, RNASEL, ETAA1, SLC35D4, OR7A5, TRMT13, ZNF441, TBK1, CYLD, TNPO1, ZNF37A, SATB2,
ZNF799, ZNF776, PDZD8, NDFIP2, RUFY3, USP12, IPO7, KIF20B, TBC1D31, RBM44, MIOS, MZT1, TMEM218, POLR1G, FAM20B, PRELID3B, TMEM33, ZNF426, SLC12A2, MTBP, TUBGCP5, SOCS4, USP1, PTAR1, TAF5
